Dementia
Homo sapiens, miEAA, miRWalk Diseases mature

microRNAs (5):
hsa-miR-107 hsa-miR-21-5p hsa-miR-29b-3p hsa-miR-659-3p hsa-miR-9-5p
